# Aspscr1

Organism: Mus musculus
Source: miEAA, miRTarBase mature

microRNAs (3):
mmu-miR-301b-3p mmu-miR-7b-5p mmu-miR-17-5p
